ZNF570 (Homo sapiens): relations recorded in curated interaction databases

ZNF570 interacts with CBX3 (BioGRID) [PMID 34079125]; H3-3A (BioGRID) [PMID 36089195]; H3-3B (BioGRID) [PMID 36089195].